Organism: Homo sapiens
Source: DisGeNET, all sources
Class: Neoplastic Process

Score below 0.1, mostly text-mined (14):
BIRC3, LAIR1, BCL10, MALT1, IGHV3OR16-7, IGHV3-69-1, FOXP3, LEF1, TNIP2, MTDH, LOC390714, LOC102723407, LOC102724971, LOC105379528

Disease: Ocular Adnexal Mucosa-Associated Lymphoid Tissue Lymphoma
UMLS: C1335103
